Organism: Xenopus tropicalis
Source: Alliance of Genome Resources disease annotations
Evidence codes: IEA electronic annotation

Associated genes (3):
- smpd3 (sphingomyelin phosphodiesterase 3): implicated via orthology, IEA based on Smpd3 (Mmu)
- col1a2 (collagen type I alpha 2): implicated via orthology, IEA based on COL1A2 (Hsa), Col1a2 (Mmu)
- col1a1 (collagen, type I, alpha 1): implicated via orthology, IEA based on COL1A1 (Hsa), Col1a1 (Mmu), col1a1a (Dre)

Disease: osteogenesis imperfecta type 3
An osteogenesis imperfecta that is characterized by progressive limb and spinal deformity and normal sclerae and has material basis in mutations in the COL1A1 gene on chromosome 17q21.33 or the COL1A2 gene on chromosome 7q21.3.
Identifier: DOID:0110339
Synonyms: OI3; OI, type III; osteogenesis imperfecta type III
Parent terms: is a autosomal dominant disease; is a osteogenesis imperfecta
